endoplasmic reticulum stress-induced pre-emptive quality control
Bos taurus, Gene Ontology annotations

The response to endoplasimic reticulum stress in which nascent proteins are degraded by attenuation of their translocation into the ER followed by rerouting to the cytosol without cleavage of the signal peptide, and subsequent degradation by the proteasome.

Identifier: GO:0061857
Synonyms: ER pQC; ER stress-indiced pre-emptive quality control
Parent terms: is a response to endoplasmic reticulum stress
Aspect: biological process
Evidence codes: IEA electronic annotation; ISS sequence or structural similarity

Genes annotated directly (2):
- BAG6 (BAG cochaperone 6): involved in, IEA
- VCP (valosin containing protein): involved in, IEA; ISS
